Organism: Homo sapiens
Source: DSigDB
Evidence: kinase inhibitor profiling, Roche panel

Targets (37):
- ABL1 (ABL proto-oncogene 1, non-receptor tyrosine kinase): Ki 7.94328 nM
- ALK (ALK receptor tyrosine kinase): Ki 3.98107 nM
- AURKA (aurora kinase A): Ki 5.01187 nM
- BLK (BLK proto-oncogene, Src family tyrosine kinase): Ki 1.0 nM
- CAMKK2 (calcium/calmodulin dependent protein kinase kinase 2): Ki 1.25893 nM
- CDC7 (cell division cycle 7): Ki 5.01187 nM
- EPHA2 (EPH receptor A2): Ki 6.30957 nM
- FGFR1 (fibroblast growth factor receptor 1): Ki 12.5893 nM
- FGFR3 (fibroblast growth factor receptor 3): Ki 1.58489 nM
- FRK (fyn related Src family tyrosine kinase): Ki 1.0 nM
- IGF1R (insulin like growth factor 1 receptor): Ki 5.01187 nM
- IRAK4 (interleukin 1 receptor associated kinase 4): Ki 3.98107 nM
- ITK (IL2 inducible T cell kinase): Ki 3.16228 nM
- JAK2 (Janus kinase 2): Ki 0.794328 nM
- JAK3 (Janus kinase 3): Ki 6.30957 nM
- LRRK2 (leucine rich repeat kinase 2): Ki 0.316228 nM
- LTK (leukocyte receptor tyrosine kinase): Ki 3.16228 nM
- MAP3K10 (mitogen-activated protein kinase kinase kinase 10): Ki 0.794328 nM
- MAP4K2 (mitogen-activated protein kinase kinase kinase kinase 2): Ki 5.01187 nM
- MAPK1 (mitogen-activated protein kinase 1): Ki 3.98107 nM
- MARK3 (microtubule affinity regulating kinase 3): Ki 6.30957 nM
- MARK4 (microtubule affinity regulating kinase 4): Ki 0.501187 nM
- MST1R (macrophage stimulating 1 receptor): Ki 7.94328 nM
- PAK4 (p21 (RAC1) activated kinase 4): Ki 1.58489 nM
- PDPK1 (3-phosphoinositide dependent protein kinase 1): Ki 7.94328 nM
- PLK4 (polo like kinase 4): Ki 3.16228 nM
- PRKAA1 (protein kinase AMP-activated catalytic subunit alpha 1): Ki 6.30957 nM
- PTK2 (protein tyrosine kinase 2): Ki 3.16228 nM
- RET (ret proto-oncogene): Ki 3.98107 nM
- ROCK1 (Rho associated coiled-coil containing protein kinase 1): Ki 12.5893 nM
- ROS1 (ROS proto-oncogene 1, receptor tyrosine kinase): Ki 0.398107 nM
- RPS6KA3 (ribosomal protein S6 kinase A3): Ki 10.0 nM
- SIK2 (salt inducible kinase 2): Ki 1.0 nM
- STK3 (serine/threonine kinase 3): Ki 5.01187 nM
- TNK2 (tyrosine kinase non receptor 2): Ki 3.98107 nM
- TSSK3 (testis specific serine kinase 3): Ki 7.94328 nM
- TYK2 (tyrosine kinase 2): Ki 6.30957 nM

Compound: Kinome_1194
